# Ventricular Septal Defect 3

Organism: Rattus norvegicus
Source: Rat Genome Database disease ontology annotations
Evidence codes: ISO sequence orthology

Genes annotated directly (1):
- Nkx2-5 (NK2 homeobox 5): ISO from OMIM; ISO from ClinVar PMID:11714651

Identifier: DOID:9003006
Synonyms: VSD3
Parent terms: is a ventricular septal defect
